# Notch signaling pathway

Organism: Homo sapiens
Source: Harmonizome dataset GO Biological Process Annotations 2025
Set type: biological process
Association: gene-biological process associations from curated gene annotations
Measurement: association by literature curation

A series of molecular signals initiated by the binding of an extracellular ligand to the receptor Notch on the surface of a target cell, and ending with regulation of a downstream cellular process, e.g. transcription. (Gene Ontology, GO_0007219)

Genes (43):
- HEYL (hes related family bHLH transcription factor with YRPW motif like)
- MIB1 (MIB E3 ubiquitin protein ligase 1)
- PSEN1 (presenilin 1)
- DTX4 (deltex E3 ubiquitin ligase 4)
- SUSD5 (sushi domain containing 5)
- NOTCH4 (notch receptor 4)
- ASCL1 (achaete-scute family bHLH transcription factor 1)
- DLL3 (delta like canonical Notch ligand 3)
- MAML2 (mastermind like transcriptional coactivator 2)
- CFAP58 (cilia and flagella associated protein 58)
- ZNF423 (zinc finger protein 423)
- SORBS2 (sorbin and SH3 domain containing 2)
- POFUT1 (protein O-fucosyltransferase 1)
- DTX1 (deltex E3 ubiquitin ligase 1)
- RBPJ (recombination signal binding protein for immunoglobulin kappa J region)
- HES5 (hes family bHLH transcription factor 5)
- JAG1 (jagged canonical Notch ligand 1)
- NOTCH1 (notch receptor 1)
- DLL1 (delta like canonical Notch ligand 1)
- SNAI1 (snail family transcriptional repressor 1)
- APH1B (aph-1B gamma-secretase subunit)
- LOC102724023 (glutamine amidotransferase class 1 domain containing 3B)
- BMP2 (bone morphogenetic protein 2)
- APH1A (aph-1A gamma-secretase subunit)
- DLL4 (delta like canonical Notch ligand 4)
- HOXD3 (homeobox D3)
- DTX3 (deltex E3 ubiquitin ligase 3)
- ADAM10 (ADAM metallopeptidase domain 10)
- NOTCH2 (notch receptor 2)
- MAML3 (mastermind like transcriptional coactivator 3)
- NOTCH3 (notch receptor 3)
- MAML1 (mastermind like transcriptional coactivator 1)
- HEY1 (hes related family bHLH transcription factor with YRPW motif 1)
- GMDS (GDP-mannose 4,6-dehydratase)
- DTX2 (deltex E3 ubiquitin ligase 2)
- JAG2 (jagged canonical Notch ligand 2)
- HEY2 (hes related family bHLH transcription factor with YRPW motif 2)
- ADAM17 (ADAM metallopeptidase domain 17)
- NRARP (NOTCH regulated ankyrin repeat protein)
- GALNT11 (polypeptide N-acetylgalactosaminyltransferase 11)
- SNAI2 (snail family transcriptional repressor 2)
- PSEN2 (presenilin 2)
- DTX3L (deltex E3 ubiquitin ligase 3L)

Link: http://amigo.geneontology.org/amigo/term/GO:0007219
